'de novo' cotranslational protein folding
Mus musculus, Gene Ontology annotations

The process of assisting in the correct noncovalent assembly of the ribosome-bound nascent chains of a multidomain protein whilst other parts of the protein are still being translated.

Identifier: GO:0051083
Synonyms: 'de novo' co-translational protein folding; multidomain protein assembly; nascent polypeptide association
Parent terms: is a 'de novo' protein folding
Aspect: biological process
Evidence codes: IBA biological aspect of ancestor; IEA electronic annotation

Genes annotated directly (3):
- Dnajc2 (DnaJ heat shock protein family (Hsp40) member C2): involved in, IEA; IBA
- Telo2 (telomere maintenance 2): involved in, IBA
- Pbdc1 (polysaccharide biosynthesis domain containing 1): involved in, IBA
